Organism: Mus musculus
Source: Gene Ontology annotations
Aspect: molecular function
Evidence codes: IBA biological aspect of ancestor; IDA direct assay; IEA electronic annotation; ISO sequence orthology

Genes annotated directly (3):
- Hs6st3: enables, IDA PMID:10644753; IDA (part of heparan sulfate proteoglycan biosynthetic process) PMID:12611590; IDA (part of heparan sulfate proteoglycan biosynthetic process; occurs in Golgi apparatus) PMID:15226404; IBA; 1 more
- Hs6st1: enables, IDA PMID:10644753; IDA (part of heparan sulfate proteoglycan biosynthetic process) PMID:12611590; IDA (part of heparan sulfate proteoglycan biosynthetic process; occurs in Golgi apparatus) PMID:15226404; IBA; 2 more
- Hs6st2: enables, IDA (part of heparan sulfate proteoglycan biosynthetic process) PMID:12611590; IDA (part of heparan sulfate proteoglycan biosynthetic process; occurs in Golgi apparatus) PMID:15226404; IDA PMID:10644753; IBA; 2 more

GO term: heparan sulfate 6-sulfotransferase activity
Catalysis of the reaction: alpha-D-glucosaminyl-[heparan sulfate](n) + 3'-phosphoadenylyl sulfate = 6-sulfo-alpha-D-glucosaminyl-[heparan sulfate](n) + adenosine 3',5'-bisphosphate + H+.
Identifier: GO:0017095
Synonyms: heparan sulfate 6-O-sulfotransferase activity; heparan sulphate 6-O-sulphotransferase activity
Parent terms: is a heparan sulfate sulfotransferase activity
